Disease: mitochondrial complex III deficiency nuclear type 5
Species: Xenopus laevis
Database: Alliance of Genome Resources disease annotations
Description: A mitochondrial complex III deficiency characterized by neonatal onset of severe metabolic acidosis associated with hyperammonemia and hypoglycemia and that has material basis in homozygous mutation in the UQCRC2 gene on chromosome 16p12.
Identifier: DOID:0080114
Synonyms: MC3DN5; UQCRC2-RELATED CONDITION
Parent terms: is a mitochondrial complex III deficiency
Evidence codes: IEA electronic annotation

Associated genes (2):
- uqcrc2.L (ubiquinol-cytochrome c reductase core protein 2 L homeolog): implicated via orthology, IEA based on UQCRC2 (Hsa)
- uqcrc2.S (ubiquinol-cytochrome c reductase core protein 2 S homeolog): implicated via orthology, IEA based on UQCRC2 (Hsa)
